GO0045777 positive regulation of blood pressure
Mus musculus, miEAA, miRWalk GO mature

microRNAs (11):
- mmu-let-7b-5p
- mmu-miR-124-3p
- mmu-miR-181a-5p
- mmu-miR-19b-3p
- mmu-miR-206-3p
- mmu-miR-297a-5p
- mmu-miR-301b-3p
- mmu-miR-340-5p
- mmu-miR-362-5p
- mmu-miR-425-5p
- mmu-miR-7b-5p
